PRE-MRNA SPLICING AND RIBONUCLEOPROTEIN ASSEMBLY
Homo sapiens, Enrichr library CM4AI U2OS Protein Localization Assemblies

Set type: subunits of a protein complex or assembly
Resource: https://cm4ai.org/

Genes (49):
AQR, C1S, CCAR1, CCDC97, CDC40, CDC5L, COIL, CTNNBL1, CWF19L1, DDX42, DHX16, DHX38, DHX8, DNAJC17, DZIP1, EFTUD2, ESS2, FAM9B, GEMIN2, GEMIN7, HTATSF1, ICE2, LIN9, LSM2, MEPCE,
PPHLN1, PPIL3, PPIL4, PPP4R2, PPP4R3A, PPP4R3B, PRPF3, PRPF8, RBM22, RBM5, RNPC3, SNRNP200, SNRPC, SNW1, TOE1, TSSC4, TTC33, TUT1, TXNL4A, WBP4, WDFY2, XAB2, YJU2B, ZDBF2
